Organism: Homo sapiens
Source: miEAA, miRBase Seed family mature

microRNAs (1):
hsa-miR-8066

microRNA set: AAUGUGA
